Compound: intepirdine
Species: Homo sapiens
Database: Probes & Drugs

Targets (5):
- HTR7 (5-hydroxytryptamine receptor 7): biochemical pActivity 4.85; cellular pActivity 4.85
- HTR1A (5-hydroxytryptamine receptor 1A): biochemical pActivity 6.6; cellular pActivity 5.62
- HTR6 (5-hydroxytryptamine receptor 6): antagonist; biochemical pActivity 9.77; cellular pActivity 9.22; drug target
- HTR2A (5-hydroxytryptamine receptor 2A): biochemical pActivity 7.6; cellular pActivity 7.58
- DRD2 (dopamine receptor D2): biochemical pActivity 6.0; cellular pActivity 6.0
